Organism: Candida tropicalis MYA-3404
Source: Gene Ontology annotations
Aspect: biological process
Evidence codes: IEA electronic annotation

Genes annotated directly (1):
- CTRG_05438 (uncharacterized protein): acts upstream of or within, IEA

GO term: intracellular pH elevation
Any process that increases the internal pH of a cell, corresponding to a decrease in hydrogen ion concentration.
Identifier: GO:0051454
Synonyms: cell pH elevation; cellular alkalinization; elevation of cellular pH; intracellular alkalinization; pH elevation in cell
Parent terms: is a regulation of intracellular pH
